microRNA set: positive regulation of epithelial cell proliferation involved in lung morphogenesis (GO:0060501)
Species: Homo sapiens
Database: miEAA, GO Annotations indirect mature

microRNAs (33):
- hsa-miR-1-3p
- hsa-miR-125b-5p
- hsa-miR-155-5p
- hsa-miR-15a-5p
- hsa-miR-186-5p
- hsa-miR-18a-5p
- hsa-miR-192-3p
- hsa-miR-19b-1-5p
- hsa-miR-20a-5p
- hsa-miR-26b-5p
- hsa-miR-302a-3p
- hsa-miR-302b-3p
- hsa-miR-302c-3p
- hsa-miR-302d-3p
- hsa-miR-302e
- hsa-miR-3156-5p
- hsa-miR-372-3p
- hsa-miR-373-3p
- hsa-miR-4422
- hsa-miR-4727-5p
- hsa-miR-4769-3p
- hsa-miR-4797-3p
- hsa-miR-5186
- hsa-miR-520a-3p
- hsa-miR-520b-3p
- hsa-miR-520c-3p
- hsa-miR-520d-3p
- hsa-miR-520e-3p
- hsa-miR-545-5p
- hsa-miR-6800-5p
- hsa-miR-6817-5p
- hsa-miR-6835-3p
- hsa-miR-9-3p
